Disease: autosomal recessive spinocerebellar ataxia 7
Species: Rattus norvegicus
Database: Rat Genome Database disease ontology annotations
Description: An autosomal recessive cerebellar ataxia that is characterized by onset of progressive gait difficulties, eye movement abnormalities, and dysarthria in the first or second decade of life and that has material basis in compound heterozygous mutation in the TPP1 gene on chromosome 11p15.
Identifier: DOID:0080059
Synonyms: childhood-onset autosomal recessive slowly progressive spinocerebellar ataxia; SCAR7
Parent terms: is a autosomal recessive cerebellar ataxia
Evidence codes: ISO sequence orthology

Genes annotated directly (1):
- Tpp1 (tripeptidyl peptidase 1): ISO from CTD; ISO from OMIM; ISO from ClinVar PMID:10330339
